Disease: Treacher Collins syndrome 4
Species: Xenopus tropicalis
Database: Alliance of Genome Resources disease annotations
Description: A Treacher Collins syndrome that is characterized by craniofacial dysmorphisms including downslanting palpebral fissures, malar and mandibular hypoplasia, and microtia and that has material basis in heterozygous mutation in the POLR1B gene on chromosome 2q14.
Identifier: DOID:0080792
Synonyms: POLR1B-RELATED CONDITION; TCS4
Parent terms: is a Treacher Collins syndrome
Evidence codes: IEA electronic annotation

Associated genes (1):
- polr1b (polymerase (RNA) I polypeptide B): implicated via orthology, IEA based on POLR1B (Hsa)
